# negative regulation of uracil import across plasma membrane

Organism: Candidozyma auris
Source: Gene Ontology annotations
Aspect: biological process
Evidence codes: IEA electronic annotation

Any process that stops, prevents or reduces the frequency, rate or extent of uracil import across plasma membrane.

Genes annotated directly (1):
- B9J08_005071: acts upstream of or within, IEA

Identifier: GO:1905530
Parent terms: is a negative regulation of transmembrane transport; is a regulation of uracil import across plasma membrane
Regulates: negatively regulates uracil import across plasma membrane
